RTN3 (Homo sapiens): relations recorded in MSigDB transcription factor motif sets

RTN3 has its expression controlled by ESRRA; ETV4; JUN; LEF1; MAFG; MAZ; NFE2; NFE2L2; NRF1; PAX4; PITX2; POU1F1; RORA; SMAD4; SP1; TCF12; TCF3.